# HCN channel complex

Organism: Homo sapiens
Source: Enrichr library Jensen COMPARTMENTS
Set type: proteins located in a subcellular compartment
Resource: http://compartments.jensenlab.org/

Genes (84):
ADRB3, UBE3B, HCN3, CNGA1, LHB, XK, CA5B, CNGB1, AAK1, KCNE5, GNAT3, GRM6, SCN1A, GRM1, KLK15, MALAT1, SCRT1, RAPGEF3, KCNE3, ADCY6, USH1G, CGA, NPSR1, ALG10, ABCA4,
OXR1, HCN2, HCN1, GPR35, POU4F1, ZBP1, GYG1, LINS1, CNGA4, NPPA, PDE4B, RAB8B, RAPGEF4, KCNQ2, KCNK9, NUDT6, ADGRL1, KCTD3, SCN11A, CAV3, PRKG2, PTPRA, FLNA, RPS5, PEX5,
KCNK10, KCNQ5, AJAP1, ADRA2A, BMERB1, PEX5L, TALDO1, A4GALT, KCNH2, GRM5, MGAM, KCNQ3, SLC8A2, CNGA3, ADGRL2, KCNH1, PVALB, PAH, SLC8A3, GAD1, EPM2A, ALG10B, NMU, HCN4, KCNE4,
GABBR1, KCNE2, TBX3, CTNNBL1, KCNE1, KIT, VIPR2, KCNA2, GABBR2
